# ZEB1-AS1

Organism: Homo sapiens
Source: miEAA, NPInter precursor

microRNAs (3):
hsa-mir-448, hsa-mir-29c, hsa-mir-6807
